# recombinational repair (GO:0000725)

Organism: Mus musculus
Source: miEAA, GO Annotations indirect mature

microRNAs (2):
mmu-miR-124-3p, mmu-miR-136-5p
